Organism: Mus musculus
Source: miEAA, miRTarBase mature

microRNAs (17):
- mmu-miR-1981-5p
- mmu-miR-664-3p
- mmu-miR-1964-5p
- mmu-miR-294-3p
- mmu-miR-5127
- mmu-miR-3110-5p
- mmu-miR-302a-3p
- mmu-miR-105
- mmu-miR-141-3p
- mmu-miR-302d-3p
- mmu-miR-150-5p
- mmu-miR-295-3p
- mmu-miR-291a-3p
- mmu-miR-200a-3p
- mmu-miR-1971
- mmu-miR-302b-3p
- mmu-miR-5125

microRNA set: Mc1r
